enterocolitis
Homo sapiens, Harmonizome dataset GeneRIF Biological Term Annotations

An inflammation of the colon and small intestine. However, most conditions are either categorized as Enteritis (inflammation of the small intestine) or Colitis (inflammation of the large intestine). (Human Phenotype Ontology, HP_0004387)

Set type: biological term
Association: gene-biological term associations from literature-supported statements describing functions of genes
Measurement: association by literature curation

Genes (24):
- HBEGF (heparin binding EGF like growth factor)
- NFKB1 (nuclear factor kappa B subunit 1)
- MASP2 (MBL associated serine protease 2)
- EGF (epidermal growth factor)
- C5AR1 (complement C5a receptor 1)
- IL10RA (interleukin 10 receptor subunit alpha)
- IGF2 (insulin like growth factor 2)
- DEFB4A (defensin beta 4A)
- S100A12 (S100 calcium binding protein A12)
- NOD2 (nucleotide binding oligomerization domain containing 2)
- IL4R (interleukin 4 receptor)
- VEGFA (vascular endothelial growth factor A)
- MBL2 (mannose binding lectin 2)
- ITGB2 (integrin subunit beta 2)
- SLC22A4 (solute carrier family 22 member 4)
- FOXP3 (forkhead box P3)
- CXCL8 (C-X-C motif chemokine ligand 8)
- IL10RB (interleukin 10 receptor subunit beta)
- TLR4 (toll like receptor 4)
- MIF (macrophage migration inhibitory factor)
- MMP3 (matrix metallopeptidase 3)
- CD14 (CD14 molecule)
- CPS1 (carbamoyl-phosphate synthase 1)
- TNF (tumor necrosis factor)
